Transcription factor: ISL2 (ISL LIM homeobox 2)
Species: Homo sapiens
Database: ChEA3 tissue library, prostate
Content: genes co-expressed with the factor in samples of this tissue

Co-expressed genes (300):
POLDIP2, NDUFV2P1, SLC25A1P5, RP11-27I1.4, CDRT15P1, POLR1E, SPDYE12, FADD, ATG101, TMEM191A, OVCA2, HSPA14, RNF26, RPA1, MYG1, TUBBP5, IGHE, GCSHP5, FN3KRP, ZDHHC4, WRAP53, KCNE2, IMP3, KIAA1191, NEURL4,
ABCC6P1, MBLAC1, AK1, CENPBD1P, TEN1, DEXI, FAM187A, MRPL46, GET1, MPDU1, FAM220A, PELO, TK1, RP11-104G3.2, CCNQ, RCC1L, UNC45A, RP11-423H2.1, LIAT1, ENHO, MRPS2, EOLA2, VMA12, SHBG, JPT1,
RP3-461F17.3, GOLGA2P8, SLC30A5, ZNF205, SPNS1, SUV39H1, TIGD3, FBP2, ANTXRL, LA16C-60H5.7, GAPDHS, MEPCE, THAP10, DUXAP8, OBI1, SMIM10L2A, POGLUT2, HMBS, EMC9, ZC3HC1, ESRRA, BRD3OS, TZMP1, PHGDH, SYNJ2BP-COX16,
BAHD1, ZNF57, CTD-2583A14.9, FAM86HP, SNUPN, RHOXF1P1, MED27, FAM53C, BRMS1L, EPHX1, OIP5, MRPL36, NUDT14, INTS5, TDH, C15orf61, ZNF232, SMIM10L2B, FKBP4, ETV2, TMEM191B, RP11-340E6.1, NBEAP3, ADPRHL1, FLVCR2,
GALR2, AC011043.2, AC011841.1, ECHS1, ALG10, RP11-111F5.5, MED11, BEND3P1, ARPC1A, DFFBP1, MDP1, GANAB, GOT1, LYPD8, REEP4, RPS2P5, PRDM12, PGAM1, FAM86FP, TMEM256, TP53TG3D, ABHD8, TP53I13, SLC39A3, AHCY,
CCNF, SRA1, POFUT1, ZNF174, ASNS, BCL2L12, RP11-611O2.3, SENP3, MTFR1, PUDP, RP11-81A22.5, TEDC2, MGAT2, UNC119B, PSMD3, CATSPERZ, H2AZ1, TSPAN33, CHRNA5, EIF4H, AP1S1, SWI5, GNPDA1, MRPS31P4, NRN1L,
STK32C, AC093724.2, ATP5F1B, LAGE3, SMG8, FTCDNL1, PPP1R2, GLE1, C9orf40, ZBTB45, UCHL3, FAM86JP, WASHC2FP, ADCK2, USP10, SMURF2P1, EIF2B2, TST, PAGE2B, FAM174C, MIPEPP3, RP11-214K3.25, COQ9, NARS2, DDX28,
SCAMP1, ZNF816-ZNF321P, AASDHPPT, ZNF287, TSTD3P, EMC6, SLC50A1, FAM91A3P, ZCCHC18, PDXP, ERVMER34-1, RP11-564D11.3, PRPF19, SLC25A5, CDIPTOSP, RP11-453E17.3, RP11-262H14.11, ZNF408, FAM86B2, ACOT1, ERAL1, PRMT5, EIF4A1, UBL7, GHITM,
EID2, GPN3, SLC9A6, PAIP2, SAC3D1, IL9RP3, NCAPG2, PTCHD3P1, RP11-727A23.1, ITGAE, DOLK, SLC25A51, CDK5, THAP11, TSPEAR, DUS2, YARS2, PPP1R9B, E2F1, SNAPC5, PPIA, XRCC6, STUB1, PPP1R35, PSAT1,
MYBL2, TAF6, SLC39A14, GTF2E2, COX8A, CLDN23, TGFBR3L, RP11-195F19.5, MRPL16, AIMP2, SNRPB, UBE2S, HINT2, RP11-756A22.7, AP2M1, POLE3, YWHAE, CDR2L, DHRS4, MIS12, ACTR5, CDRT15, NME2P1, TAF6L, PRPS1,
BTBD6, PEX16, NT5C3B, TRIM28, LAP3, LA16C-306E5.2, RAB3A, TMEM250, CCNB1, COX5A, HNRNPL, ZNHIT2, MCRS1, DCUN1D5, AP000304.12, CLDND2, TMEM106C, HOXA6, C1DP1, MAP2K1, CERS2, UBE2L3, MESP2, ESYT1, SIRT6,
TMX2, FAM187B2P, EOLA1, CHMP6, KCNE5, RP11-551L14.8, FADS2, TIMM9, FAM86KP, FKBPL, NOL12, QSOX1, C17orf100, UQCRFS1, RILP, ZNF32, MMP15, TPI1, SLC61A1, CHTF8, NUPR2, PRSS36, CKLF-CMTM1, RP11-77K12.5, THAP8
